Organism: Canis lupus familiaris
Source: Gene Ontology annotations
Aspect: biological process
Evidence codes: IEA electronic annotation

Genes annotated directly: involved in, IEA (5):
BMPR2, ADAMTS19, BMPR1A, TGFBR2, HEY2

Further genes annotated to more specific terms (1):
ZFPM1

GO term: tricuspid valve morphogenesis
The process in which the structure of the tricuspid valve is generated and organized.
Identifier: GO:0003186
Parent terms: is a atrioventricular valve morphogenesis; part of tricuspid valve development
Child terms with annotated genes: tricuspid valve formation (1)
